chromatin-protein adaptor activity
Nakaseomyces glabratus CBS 138, Gene Ontology annotations

An adaptor activity that brings together a protein and a region of the chromatin, such as a nucleosome, to establish or maintain the chromatin localization of the protein, or the complex to which it belongs.

Identifier: GO:0140463
Synonyms: chromatin adaptor; chromatin adaptor activity; chromatin receptor; chromatin-protein adaptor; protein-chromatin adaptor activity
Parent terms: is a protein-macromolecule adaptor activity
Child terms with annotated genes: histone reader activity (2)
Aspect: molecular function
Evidence codes: IEA electronic annotation

Genes annotated directly: enables, IEA (4):
- CAGL0K11440g
- HHT1 (histone H3)
- HHT2 (histone H3)
- HHT3

Further genes annotated to more specific terms (2):
- CAGL0L08624g
- CAGL0F02101g
